GO term: intracellular iron ion homeostasis
Species: Candida parapsilosis CDC317
Database: Gene Ontology annotations
Description: A homeostatic process involved in the maintenance of a steady state level of iron ions within a cell.
Identifier: GO:0006879
Synonyms: cellular iron ion homeostasis
Parent terms: is a intracellular monoatomic cation homeostasis; is a inorganic ion homeostasis
Child terms with annotated genes: cellular response to iron ion starvation (4); iron import into cell (5)
Aspect: biological process
Evidence codes: IEA electronic annotation

Genes annotated directly (1):
- CPAR2_800270 (uncharacterized protein): acts upstream of or within, IEA

Further genes annotated to more specific terms (7):
AFT2, CGA1, CPAR2_407570, FET3, FRP1, FRP2, FTR1
